HP_PERIPHERAL_RETINAL_DEGENERATION
Homo sapiens, MSigDB 2026.2.Hs, Human Phenotype Ontology

Peripheral retinal degeneration. Progressive loss of peripheral retinal pigment epithelium (RPE) and/or neurosensory retinal cells. []

Exact source: HP:0007769

Members (12):
CFH, CFI, COL2A1, COL9A1, COL9A2, COL9A3, EFEMP1, KCNJ13, LOXL3, P3H2, POU3F4, RS1
